Organism: Drosophila melanogaster
Source: GTRD 18.06
Method: at least one ChIP-seq meta-cluster of the factor in the promoter, -1000 to +100 bp from the transcription start site

Bound genes (315):
Spn, otp, shn, CG30457, Edem1, lncRNA:CR44334, nonA, Sodh2, Doc2, mip130, CG12986, Atpalpha, LPCAT, lncRNA:CR44441, yem, CG10286, CG43739, CG5757, CG12499, CG17778, Fmo-2, CG9171, RpS27A, Bcat, Tim17b,
sw, U2af50, ppk5, lncRNA:CR45540, Pepck1, RpS5a, lncRNA:CR45444, RpL15, lncRNA:CR45212, HSPC300, prage, CG15525, wech, Prosalpha6, CG15082, RasGAP1, Plp, trh, CG41128, lab, Faa, rux, fd59A, FBgn0284250, MFS18,
me31B, Ote, Ank2, Idh3b, fs(1)N, CG10026, Npc1a, CG3107, eas, Cpsf160, CG17896, tup, grn, PGRP-LB, CG5676, MESK4, swi2, CG3358, tant, enok, CG7029, CG7694, Dll, BubR1, dod,
Tom20, ova, Ip259, RNASEK, mid, CtsL4, Rala, sick, eEF1gamma, RpL5, eEF1delta, ras, CG32576, NetA, Abcd1, ClpP, Chchd2, Pde8, Bap60, ems, MagR, Duba, Cyp317a1, Dph2, CG17683,
Nrx-1, CG11504, sei, Gga, HGTX, aurA, CG2816, CG34288, CG11920, CG13003, bi, CG15097, yki, FBgn0028993, Gpdh1, Jheh1, CG42724, disco-r, REPTOR-BP, Dfd, Sfp26Ad, CG11825, Dr, lncRNA:CR45267, nemy,
tai, Phf7, Sirt2, lncRNA:CR42646, MCU, MetRS-m, par-6, caup, squ, Hpf1, CG17486, IKKbeta, disco, asRNA:CR45621, unc-4, ced-6, Sfmbt, Gpat4, unc-5, Vps13D, CG8188, gek, Pgm1, tty, CG5098,
byn, CG1607, tRNA:Tyr-GTA-1-7, ap, CG34376, Hs3st-A, lncRNA:CR45559, lncRNA:CR44966, tRNA:Tyr-GTA-1-8, sima, Spn88Eb, btd, CG5439, corto, nxf4, CG17883, mRpS7, tsr, CG45087, srp, Jon65Ai, CG7785, oc, CG18480, DAAM,
Asx, Ptx1, Mau2, CG12379, sens-2, Unc-76, CG18622, Dus3, lncRNA:CR44895, mRpL4, Tlk, CG12096, Sry-delta, lbe, RpL22, Sox21b, CG40228, Maf1, bs, CG30472, lncRNA:CR45531, snoRNA:Psi28S-1232, CG5013, CG10417, Syt1,
Rsf1, stx, Ctl2, sky, Drgx, grp, Rca1, RpS10b, Gk2, vlc, org-1, toy, pnr, Pym, CG5292, Lim1, CG4440, CG11085, asRNA:CR11538, Raf, glec, fray, CG11162, DEF8, Top1,
Mkrn1, wgn, RpL17, Cdk1, PIG-Q, CG4972, CG42832, CG10602, CG14860, abd-A, FBgn0039959, CG15093, Treh, pk, SsRbeta, Golgin245, opa, PNPase, CG33465, sowah, shams, SmD1, Rh5, yip2, CG3281,
Usp12-46, CG33474, vg, Sesn, CG17490, GLS, CG3556, TM9SF3, CG5455, SMC2, nmd, Sox102F, B-H2, Alg3, CG8036, CG10628, pen-2, CG10019, eyg, mthl15, cv-2, Fem-1, numb, Ptp69D, Asator,
MCTS1, CG10973, goe, Vsx2, TfIIA-S, Vsx1, MFS17, E5, Ercc1, Top2, nAChRalpha5, CG6006, caz, Msr-110, rumi, CG4360, fliI, RhoBTB, mRpL13, CG3163, mthl2, Mcad, Stacl, Usp14, lncRNA:CR44415,
CG17528, Ide, snoRNA:Me18S-C419, Gprk2, CG9577, PIG-Wb, Gabat, Cyp1, RpL10, Got2, jigr1, Pomp, for, CG16903, CG10418

Factor: Q4R0P9
